Organism: Bos taurus
Source: Gene Ontology annotations
Aspect: biological process
Evidence codes: IBA biological aspect of ancestor; IEA electronic annotation; ISS sequence or structural similarity

Genes annotated directly (4):
- MED1 (mediator complex subunit 1): involved in, ISS; IEA
- LRATD1 (LRAT domain containing 1): involved in, ISS; IBA
- BCL6 (BCL6 transcription repressor): involved in, ISS PMID:15860730
- TGFB2 (transforming growth factor beta 2): involved in, ISS

Genes annotated directly: involved in, IEA (11):
A0AAA9S9T4, A0ABI0NN38, ARHGEF2, FAT3, FRY, FRYL, GREM1, NFIA, NOTCH3, PTPRO, SSH1

Genes annotated directly: involved in, IBA (18):
- CAP1 (cyclase associated actin cytoskeleton regulatory protein 1)
- CDH1 (cadherin 1)
- CDH10 (cadherin 10)
- CDH12 (cadherin 12)
- CDH13 (cadherin 13)
- CDH15 (cadherin 15)
- CDH18 (cadherin 18)
- CDH2 (cadherin 2)
- CDH20 (cadherin 20)
- CDH24 (cadherin 24)
- CDH3 (cadherin 3)
- CDH4 (cadherin 4)
- CDH5 (cadherin 5)
- CDH6 (cadherin 6)
- CDH7 (cadherin 7)
- CDHR1 (cadherin related family member 1)
- CYFIP1 (cytoplasmic FMR1 interacting protein 1)
- DSC1 (desmocollin 1)

Further genes annotated to more specific terms (246):
A0AAF6ZA83, ABITRAM, ACTB, ACTBL2, ACTG1, ACTL8, ADAM17, AFG3L2, ALCAM, ALS2, AMOTL2, ANKRD27, ANO1, ARHGAP35, ARHGEF25, ARK2C, ATF4, ATL1, ATP9A, B4GALT6, BAP1, BDNF, BLOC1S6, BMP7, BSG,
C5H12orf57, CCK, CDC42, CDH23, CDK5, CDK5R1, CDK5R2, CDKL3, CELSR1, CELSR3, CFAP418, CHN1, CIB1, CLDN3, CNTN1, CNTN4, CNTN5, CNTN6, CNTNAP1, COBL, COL18A1, CSF1R, CTNNB1, CTNND2, CYFIP2,
DAB2IP, DAG1, DBNL, DCC, DLG4, DNM2, DOCK10, DRAXIN, DSCAM, DTNBP1, EDIL3, EDN1, EDN2, EDNRA, EFNA1, EFNA3, EFNA5, EFNB2, EFNB3, EPHA10, EPHA3, EPHA4, EPHA7, EPHA8, EPHB1,
EPHB2, EPHB3, EPHB6, FAT4, FLRT1, FLRT3, FNDC1, FOXB1, GAP43, GATA1, GFRA3, GJA1, GPM6A, GRHL2, IGSF9, IMPACT, KIF20B, KIFBP, KLK8, L1CAM, LAMA1, LAMB1, LAMB2, LAMB3, LAMB4,
LAMC1, LAMC3, LHX9, LLGL1, LLPH, LOC112442392, LOC112445824, LRP2, LRRK2, LUZP1, MAP1A, MAP1B, MAP1S, MAP2, MAP6, MAPK8IP2, MEF2A, MEF2C, MEGF9, MET, MYH9, MYO3B, MYO9B, MYOT, NCAM1,
NEFH, NEFL, NELL2, NEO1, NEXN, NFIB, NGF, NPTN, NPTX1, NRN1, NRP1, NRP2, NTF3, NTF4, NTN1, NTN3, NTN5, NTNG1, NTRK1, NYAP1, NYAP2, PACSIN1, PAFAH1B1, PALLD, PLPPR4,
PLS1, PLXNA1, PLXNA3, PLXNA4, PLXNB1, POU4F2, PPP1R8, PRICKLE1, PROX1, PROX2, PTK7, PTN, PTPRJ, PTPRM, RAB25, RAB3A, RAB8A, RAC1, RB1, RIC1, RILPL1, RILPL2, ROBO1, ROBO2, ROBO3,
RTN4RL1, S100B, SCN11A, SDC2, SEMA3A, SEMA3B, SEMA3C, SEMA3E, SEMA3G, SEMA4A, SEMA4B, SEMA4D, SEMA5A, SEMA5B, SEMA6A, SEMA6B, SEMA6C, SEMA6D, SHANK1, SHTN1, SIPA1L3, SLC39A12, SLIT1, SLIT2, SLITRK1,
SLITRK2, SLITRK3, SLITRK4, SLITRK5, SLITRK6, SMN2, SMO, SNX1, SNX2, SOD1, SPAST, SPTBN4, SRGAP2, SSNA1, STK11, STXBP1, TAOK2, TBCD, TENM1, TENM3, TMEM106B, TMEM108, TMEM216, TNN, TPRN,
TRIM46, TRIO, TSC22D4, TUBA1A, TUBB1, TUBB3, TUNAR, ULK1, UNC5D, USP33, VANGL2, VPS54, VSIG1, WASF1, WASL, WDR1, WHRN, WNT5A, YTHDF2, ZDHHC17, ZNF365

GO term: cell morphogenesis
The developmental process in which the size or shape of a cell is generated and organized.
Identifier: GO:0000902
Synonyms: cellular morphogenesis
Parent terms: is a anatomical structure morphogenesis
Child terms with annotated genes: epithelial cell morphogenesis (12); unidimensional cell growth (1); platelet morphogenesis (8); cell morphogenesis involved in neuron differentiation (178); cell projection morphogenesis (217); establishment of bipolar cell polarity involved in cell morphogenesis (1); lens fiber cell morphogenesis (3); endothelial to hematopoietic transition (1)
